Organism: Homo sapiens
Source: Rat Genome Database disease ontology annotations
Evidence codes: IEP expression pattern

Genes annotated directly (1):
- COL1A1 (collagen type I alpha 1 chain): IEP PMID:20375326

Disease: Trachomatous Trichiasis
A complication of a conjunctival and corneal infection by Chlamydia trachomatis, consisting of eyelashes abnormally turning inward and producing constant irritation caused by motion of the lids.
Identifier: DOID:9003611
Synonyms: TT
Parent terms: is a trachoma; is a Trichiasis
